Organism: Homo sapiens
Source: Harmonizome dataset DrugBank Drug Targets
Set type: drug
Association: protein-drug associations by manual literature curation
Measurement: association by literature curation

Genes (7):
- ABCB1 (ATP binding cassette subfamily B member 1)
- CALM1 (calmodulin 1)
- CYP1A2 (cytochrome P450 family 1 subfamily A member 2)
- CYP2D6 (cytochrome P450 family 2 subfamily D member 6 (gene/pseudogene))
- CYP2E1 (cytochrome P450 family 2 subfamily E member 1)
- DRD1 (dopamine receptor D1)
- DRD2 (dopamine receptor D2)

Gene list: Fluphenazine
A member of the class of phenothiazines that is 10H-phenothiazine having a trifluoromethyl subsitituent at the 2-position and a 3-[4-(2-hydroxyethyl)piperazin-1-yl]propyl group at the N-10 position. (Chemical Entities of Biological Interest Ontology, CHEBI_5123)
Link: http://www.drugbank.ca/drugs/DB00623
